Organism: Homo sapiens
Source: miEAA, NPInter mature

microRNAs (3):
hsa-miR-326, hsa-miR-330-3p, hsa-miR-346

microRNA set: THOC6
